PPIP5K1
Homo sapiens, miEAA, miRTarBase mature

microRNAs (8):
hsa-miR-6822-3p, hsa-miR-149-5p, hsa-miR-664b-5p, hsa-miR-760, hsa-miR-873-3p, hsa-miR-4463, hsa-miR-892b, hsa-miR-8057
